# double-strand break repair via alternative nonhomologous end joining

Organism: Macaca mulatta
Source: Gene Ontology annotations
Aspect: biological process
Evidence codes: IBA biological aspect of ancestor; IEA electronic annotation

An instance of double-strand break repair via nonhomologous end joining that is independent of factors important for V(D)J recombination (as opposed to classical nonhomologous end joining). It often results in a deletion with microhomology (i.e. 5-25bp homology) at the repair junction. Among different subclasses of nonhomologous end joining (NHEJ), alternative NHEJ appears to play a significant role in the etiology of mutations that arise during cancer development and treatment.

Genes annotated directly (2):
- HMCES (5-hydroxymethylcytosine binding, ES cell specific): involved in, IBA; IEA
- POLQ (DNA polymerase theta): involved in, IBA; IEA

Genes annotated directly: involved in, IEA (6):
- LIG3 (DNA ligase 3)
- RHNO1 (RAD9-HUS1-RAD1 interacting nuclear orphan 1)
- NBN (nibrin)
- HELQ (helicase, POLQ like)
- PLK1 (polo like kinase 1)
- TOPBP1 (DNA topoisomerase II binding protein 1)

Identifier: GO:0097681
Synonyms: double-strand break repair via microhomology-mediated end joining
Parent terms: is a double-strand break repair via nonhomologous end joining
